Organism: Mus musculus
Source: Enrichr library Tabula Muris
Set type: marker genes of a cell type
Resource: https://tabula-muris.ds.czbiohub.org/

Genes (84):
Abi3, Adcy4, Apold1, Aqp7, Arap3, Arhgef15, Bcl6b, Bmx, Btnl9, C1qtnf9, Cd300lg, Cd93, Cdh5, Clic5, Cyyr1, Dennd3, Dll4, Ecscr, Ednrb, Egfl7, Emcn, Endou, Eng, Erg, Esam,
Fabp4, Flt1, Flt4, Gata2, Gbp4, Rgs16, Gimap4, Gimap5, Gimap6, Gpihbp1, Gpr146, Gpr4, Hdc, Icam2, Igf2, Il2rg, Jam2, Kdr, Lmcd1, Lmo2, Lrrc32, Mmrn2, Myct1, Nos3, Nova2,
Nrp1, Parvb, Pcdh17, Pecam1, Plvap, Rbp7, Ppp1r16b, Prex2, Ptprb, Rasgrf2, Rasgrp3, Rasip1, Robo4, Rsad2, S1pr1, Cd36, Scarf1, Sema3g, Sema6b, Sema7a, Sh2d3c, Shank3, She, Sox17, Sox18,
Srgn, Stmn2, Tal1, Tcf15, Thbd, Tie1, Tnfaip8l1, Unc45b, Ushbp1

Gene list: Endothelial Cell Mammary CL:0000115
